Organism: Homo sapiens
Source: Probes & Drugs

Targets (7):
- AURKB (aurora kinase B): biochemical pActivity 7.54
- CYP2C19 (cytochrome P450 family 2 subfamily C member 19): biochemical pActivity 5.8
- CYP2C9 (cytochrome P450 family 2 subfamily C member 9): biochemical pActivity 5.98
- CYP3A4 (cytochrome P450 family 3 subfamily A member 4): biochemical pActivity 5.4
- FLT3 (fms related receptor tyrosine kinase 3): biochemical pActivity 7.19
- KDR (kinase insert domain receptor): biochemical pActivity 4.62
- PLK4 (polo like kinase 4): biochemical pActivity 8.66

Compound: PD084481
